CALD1
Homo sapiens, miEAA, miRTarBase mature

microRNAs (5):
- hsa-miR-122-5p
- hsa-miR-149-5p
- hsa-miR-15a-5p
- hsa-miR-21-5p
- hsa-miR-34a-5p
